alveolar echinococcosis
Homo sapiens, Rat Genome Database disease ontology annotations

An echinococcosis that is caused by the larvae of Echinococcus multilocularis affecting the liver as a slow growing, destructive tumor, with abdominal pain, biliary obstruction, and occasionally metastatic lesions into the lungs and brain.

Identifier: DOID:12148
Synonyms: alveolococcosis; multilocular hydatid; small fox tapeworm
Parent terms: is a echinococcosis; is a liver disease; is a lung disease; is a Hepatic Echinococcosis; is a brain disease
Evidence codes: IAGP association of genotype and phenotype; IEP expression pattern; ISO sequence orthology

Genes annotated directly (5):
- HLA-DQB1 (major histocompatibility complex, class II, DQ beta 1): disease progression, IAGP PMID:9756400
- TIMD4 (T cell immunoglobulin and mucin domain containing 4): IEP PMID:40606633
- CD274 (CD274 molecule): treatment, ISO PMID:30315719
- TLR2 (toll like receptor 2): IEP PMID:30141853
- HLA-DRB1 (major histocompatibility complex, class II, DR beta 1): IAGP PMID:9756400
